Set: TG(18:1(11Z)/18:1(11Z)/20:4(5Z,8Z,11Z,14Z))
Species: Homo sapiens
Database: Harmonizome dataset HMDB Metabolites of Enzymes
Link: http://www.hmdb.ca/metabolites/HMDB49271
Set type: metabolite
Association: protein-metabolite associations by manual literature curation
Measurement: association by literature curation

Genes (34):
CPT1B LIPE PNLIP APOA5 LPL SLC27A1 PNPLA4 APOC3 PNPLA3 CES1 LIPC MOGAT3 MOGAT2 P4HB DGAT2 CPT1A DGAT1 PNLIPRP2 LIPG CETP APOA1 LIPF CEL PNLIPRP1 MTTP
PLB1 APOA4 CD36 APOE MGLL LIPA CPT2 APOB MOGAT1
